regulation of feeding behavior (GO:0060259)
Caenorhabditis elegans, WormEnrichr library GO Biological Process AutoRIF Predicted zscore

Set type: genes predicted for the term from their co-expression with genes already linked to it

Genes (200):
dop-2, unc-9, unc-80, mpz-1, sue-1, plc-1, glb-25, snt-1, dop-1, C03H5.6, ssr-2, egl-21, T07F12.4, ZK265.7, bug-1, unc-41, ckr-2, aex-6, olrn-1, seb-3, flp-15, nlp-55, aex-3, T13H5.1, jph-1,
marc-5, unc-13, srsy-2, sad-1, unc-1, ptl-1, nrx-1, gpcp-1, rpy-1, pdf-1, sul-2, gpa-3, hif-1, gpa-7, inx-1, unc-36, shw-1, tbc-16, amt-3, qui-1, rga-6, sbt-1, F54C9.7, frm-8, abts-3,
nhr-1, T12A7.2, pde-1, npr-3, nssp-70, nhr-40, unc-14, kvs-3, aexr-3, pdfr-1, twk-17, lim-9, pghm-1, sipa-1, sng-1, lite-1, mgl-3, F58H1.7, clh-2, shl-1, dmsr-8, unc-49, tpa-1, unc-10, F10E7.9,
cal-4, lge-1, rbf-1, glb-24, kin-1, dgk-5, kcnl-2, nlp-14, kin-2, cest-19, jip-1, gbb-2, gbb-1, cha-1, nrsn-1, snt-4, tyra-3, gar-2, C26D10.6, exp-2, prhg-1, VM106R.1, dlk-1, lev-10, nep-21,
cab-1, pde-3, unc-103, nep-26, F21D12.3, unc-43, K05F1.6, cka-2, F54E4.3, pde-4, glc-3, F54G2.1, T06F4.1, F20D6.8, F28E10.1, glr-5, tom-1, jnk-1, R13H4.5, kcnl-1, ccb-1, twk-43, aat-5, syd-1, atln-2,
H01G02.3, snt-3, sol-1, cah-6, pll-1, sto-2, cpna-5, F19C6.3, C29H12.6, ilcr-1, saeg-1, pdf-2, lec-3, nssp-60, ida-1, cah-2, F32B5.7, unc-104, dop-3, flp-18, ckk-1, Y54G2A.26, pitp-1, T28D6.5, frm-3,
nlp-18, egl-8, ncx-4, rab-3, lgc-56, rgs-6, flp-9, npr-2, unc-58, zig-5, cdka-1, dyn-1, unc-77, flp-1, eat-4, shk-1, DH11.5, arrd-17, tag-180, mfsd-6, H10E21.5, lgc-39, unc-79, daf-5, kin-29,
arcp-1, nca-2, avr-14, tax-6, trk-1, madd-4, camt-1, nlp-8, arrd-6, dmsr-1, W05H12.1, unc-2, unc-7, dop-5, nep-11, nlp-13, clip-1, trp-2, cmk-1, Y9C2UA.1, gar-1, ZC581.9, frpr-9, unc-18, slo-2
